pontocerebellar hypoplasia type 13
Caenorhabditis elegans, Alliance of Genome Resources disease annotations

A pontocerebellar hypoplasia characterized by global developmental delay, impaired intellectual development with absent speech, microcephaly, and progressive atrophy of the cerebellar vermis and brainstem that has material basis in homozygous or compound heterozygous mutation in the VPS51 gene on chromosome 11q13.1.

Identifier: DOID:0112332
Synonyms: PCH13; VPS51-related condition
Parent terms: is a autosomal recessive disease; is a pontocerebellar hypoplasia
Evidence codes: IEA electronic annotation

Associated genes (1):
- vps-51 (Vacuolar protein sorting-associated protein 51 homolog): implicated via orthology, IEA based on VPS51 (Hsa)
